Cyclin-dependent kinase 18 (CDK18)
Therapeutic Target Database, literature-reported target

Gene: CDK18
Synonyms: Serine/threonine-protein kinase PCTAIRE-3; PCTK3; PCTAIRE3; PCTAIRE-motif protein kinase 3; Cell division protein kinase 18
Class: Kinase
EC number: EC 2.7.11.22
Function: May play a role in signal transduction cascades in terminally differentiated cells.

Drugs by highest clinical status
Investigative: PMID24793884C77 (inhibitor)
